GO term: SMN-Sm protein complex
Species: Canis lupus familiaris
Database: Gene Ontology annotations
Description: A protein complex formed by the association of several methylated Sm proteins with the SMN complex; the latter contains the survival motor neuron (SMN) protein and at least eight additional integral components, including the Gemin2-8 and unrip proteins; additional proteins, including galectin-1 and galectin-3, are also found in the SMN-SM complex. The SMN-Sm complex is involved in spliceosomal snRNP assembly in the cytoplasm.
Identifier: GO:0034719
Parent terms: is a Sm-like protein family complex; part of cytoplasm
Child terms with annotated genes: SMN complex (8)
Aspect: cellular component
Evidence codes: IBA biological aspect of ancestor; IEA electronic annotation; ISS sequence or structural similarity

Genes annotated directly (3):
- LOC111098242 (small nuclear ribonucleoprotein G-like): part of, IBA; IEA
- A0A8I3S472: part of, IBA; IEA
- SMN (survival motor neuron): part of, ISS

Genes annotated directly: part of, IEA (9):
- DDX20 (DEAD-box helicase 20)
- GEMIN2 (gem nuclear organelle associated protein 2)
- GEMIN4 (gem nuclear organelle associated protein 4)
- GEMIN5 (gem nuclear organelle associated protein 5)
- GEMIN6 (gem nuclear organelle associated protein 6)
- GEMIN7 (gem nuclear organelle associated protein 7)
- SNRPB (small nuclear ribonucleoprotein polypeptides B and B1)
- SNRPG (small nuclear ribonucleoprotein polypeptide G)
- STRAP (serine/threonine kinase receptor associated protein)
